Organism: Homo sapiens
Source: Enrichr library Rare Diseases AutoRIF ARCHS4 Predictions
Set type: genes associated with a disease
Resource: https://amp.pharm.mssm.edu/geneshot/

Genes (200):
ACAA1 ACAA2 ACADS ACOX2 ADH1C AGPAT2 AGT AIF1 AKR1D1 ALDH4A1 AMBP ANG AOAH APOA1 APOA2 APOA4 APOA5 APOB APOBR APOC1 APOC2 APOC3 APOC4-APOC2 APOE APOM
AQP7 ARHGAP4 ARHGAP45 ARHGAP9 ARHGEF6 ARSA ARSL ASGR2 C2 C2orf72 C5 CACNA2D4 CAT CD14 CD302 CEBPA CES1 CFP CIDEB CIDEC CLEC11A CNPY3 CORO7 CREG1 CST3
CTDSP1 CXCL12 CYBA CYTH4 DDX5 DOK1 DPP7 ECM2 EDEM2 F2 F7 FABP1 FAM156B FBXL5 FCGRT FERMT3 FGA FGB FGG FMO5 FTCD FUT7 G6PC1 GCHFR GJB1
GLIPR2 GLTPD2 GLUD1 GLYAT GLYCTK GMDS GNA15 GNRH2 GPR108 GPX4 GRAMD4 GRN GSN GSTA1 GSTA2 GSTK1 HECTD1 HMGCS2 HNF4A HNMT HPN HPR HPX HSD17B11 ICAM3
IFNGR1 ITIH1 ITIH2 ITIH3 ITM2B LCT LGALS9 LIMD2 LPL LYZ MAN2B1 MAT1A MGAT1 MST1 MTTP MYO1F NAGLU NCF4 NR1I2 NUCB1 OSCAR PAH PARP4 PARVG PCYT2
PEPD PIGZ PJA2 PLA2G12B PLB1 PLCB2 PLCD1 PLG PLIN1 PNPLA2 POR PRKAR1A PROC PRODH2 PSAP PYGL RAB2A RAB44 RASSF1 RBP4 RHOG RIN3 RNASE2 RNF130 RP11-1074O12.1
RPN1 SCCPDH SCRN2 SELENOP SEMA3G SEMA4G SERINC1 SERPINA1 SERPIND1 SERPINF2 SF3B1 SFXN3 SH3KBP1 SIL1 SLC17A9 SLC22A7 SLC38A3 SLC7A7 SLC8B1 SMLR1 SNTB1 SNX3 SPART SPI1 STING1
TBC1D2B TBXAS1 TCIRG1 TF THEMIS2 TM4SF5 TM9SF2 TMBIM6 TMEM123 TMEM37 TMEM82 TOM1 TRARG1 TRPC4AP TSC22D3 TSPAN3 TSPAN4 TSPO UGT1A3 UNC93A VSIR VTN YWHAQ ZDHHC1 ZFP36

Gene set: Vein of Galen aneurysm
